# cataract 3 multiple types

Organism: Xenopus tropicalis
Source: Alliance of Genome Resources disease annotations
Evidence codes: IEA electronic annotation

A cataract that has material basis in heterozygous mutation in the beta-B2-crystallin gene (CRYBB2) on chromosome 22q11.

Associated genes (1):
- crybb2 (crystallin beta B2): implicated via orthology, IEA based on CRYBB2 (Hsa), Crybb2 (Mmu)

Identifier: DOID:0110269
Synonyms: cataract 3 multiple types with or without microcornea; Cataract, Congenital, Blue Dot Type, 2; CTRCT3
Parent terms: is a autosomal dominant disease; is a cataract
